Organism: Rattus norvegicus
Source: Alliance of Genome Resources disease annotations
Evidence codes: IEA electronic annotation

Associated genes (1):
- Cebpe (CCAAT/enhancer binding protein epsilon): implicated via orthology, IEA based on CEBPE (Hsa)

Disease: immunodeficiency 108
A primary immunodeficiency disease that is characterized mainly by autoinflammation, often manifest as onset of recurrent episodes of abdominal pain associated with fever and elevated inflammatory markers around adolescence and that has material basis in homozygous mutation in the CEBPE gene on chromosome 14q11.
Identifier: DOID:0061077
Synonyms: IMD108; immunodeficiency-108 with autoinflammation; Pelger-Huet-like anomaly and episodic fever with abdominal pain
Parent terms: is a autosomal recessive disease; is a primary immunodeficiency disease; is a Fever; is a Abdominal Pain; is a leukocyte disease
